# NUGC4

Organism: Homo sapiens
Source: Harmonizome dataset CCLE Cell Line Gene Expression Profiles
Set type: cell line
Association: gene-cell line associations by differential expression of gene across cell lines
Measurement: gene expression by microarray

A immortal human stomach-derived cell line cell that has the characteristics: Human cell line derived from signet ring cell carcinoma of stomach. TKG0449 (Deposited from Tohoku Univ.). (Cell Line Ontology, CLO_0050789)

High expression (536):
ADRA2A, C3P1, MOGAT1, SLC23A3, CAPN12, PMPCA, A4GNT, TMEM92, MYBPC1, TPRXL, ALDOB, TAS2R16, CTTNBP2, SLC35A1, SLC1A1, TRAK1, SLC3A1, DIAPH2, BKGD, GARIN3, SHROOM3, PBOV1, NOXO1, DHX40, GPD1,
HNF1B, DNAJC9-AS1, C9orf85, IGBP1, CTDSPL, TM6SF2, TRIM54, IGFBP1, DEPDC1B, CYP2C18, SYNE2, COLGALT2, USH1C, CYSTM1, LGR4, ZNF117, SLC67A1, NPC1L1, KRTAP19-3, SH3YL1, FGL1, ENTREP1, ACSM3, ANXA4, LINC02381,
GLIS3, ERLN, ABCA6, CFTR, PIK3C2G, ZNF385C, KCNJ13, CRP, ANKRD40CL, DQX1, SLC10A1, ORC4, CCDC47, RHBDF2, TECTB, NT5C3A, TMT1B, SPATA6L, NUDT4, NKAIN3, NBR1, DIP2C-AS1, IRS4, A2ML1, ABCA9,
ERBB3, NR1H3, CYP2C19, CSRNP1, SLC5A1, PDE4C, EPS8, NHEJ1, ARHGEF16, IL22RA1, COX19, KRABD1-AS1, DNAJC22, VSIG2, HNMT, AIF1L, DIRC1, SRGAP3-AS2, SGPP2, SLC13A2, LOC100287896, UMOD, CDHR5, LOC100506860, CDC42EP4,
SLC37A4, NR0B2, SMYD1, ADAP1, CXXC1P1, DSEL, CLDN18, SIRT7, CKMT2, SLC22A24, DUSP18, GJB1, TBCK, GMNC, TM4SF4, OR51B5, SLC44A4, DTHD1, CCL16, HAPLN4, FAM221A, HMGA1P4, LOC100507389, SCAP, NUDT16L2P,
RNF43, RIPPLY1, MLLT3, HSD17B12, PER3P1, CAPN5, TINAG, COL27A1, LHX1, PIGZ, DUSP21, ENTR1, CYP2C9, MAP4K3, GAREM1, GPR35, KRTAP4-6, C11orf86, MECOM, SEMA4G, SSTR4, MTNR1B, IFT172, MAP3K20-AS1, MUCL3,
FAM171A1, CLDN15, LOC730102, TMEM105, LOC148696, NOSTRIN, CEMIP2, MYO15B, HSD17B2, IL17RB, LYZ, COQ4, MED13, FGD4, TMEM95, MLX, RAB40B, LMF1, KANSL1L, PTPRK, UGT1A6, AMELY, TSPAN3, TMC4, AQP11,
PLLP, CST8, MIR3936HG, MAP3K5, C10orf53, NFE2L2, MYOM1, MAN2A1, LOC643085, CA2, CD82, AHCYL2, TC2N, ACOX1, OR51B2, KRTAP4-4, ARHGEF38, LMTK1, MRPL10, SLC15A1, PLA2G10, RPS6KB1, CAAP1, KCNK5, JAGN1,
TM9SF3, KRTAP5-9, FUT6, FOXC1, DEFB132, GCKR, SMIM24, CARNS1, RPL10L, SLC10A2, AGXT2, MTUS1, TRAV27, APOC3, GC, GRM7, CATSPERB, LINC00309, CLCN2, VCAN, AQP5, ESRRA, KRTAP4-2, CES2, TAS2R39,
FAM135A, PNPO, ETNPPL, DECR2, SLC25A25, PPM1D, MET, MAS1, RSPH6A, RNF103, SLC16A5, ABCA11P, APPBP2, CD44, THUMPD1, MPC2, RDH12, TOB1, G6PC1, CYP21A2, NADSYN1, FMO5, TMEM141, CYP4F2, SLC60A1,
ZFPM1, PTRH2, OR51B4, ACMSD, ZNF674, DNAJC5G, C20orf202, FN3K, CFAP221, CD209, PCSK5, TRPV4, CNGB3, FUT9, TST, ERN2, BMP15, IQGAP2, RPP25L, ENTPD6, AKR1C4, ABCC3, NMUR2, SCGB1C1, AFAP1-AS1,
LLGL2, SCRN3, NEUROD6, C1RL, TM4SF5, SNX13, PLD1, KCNJ2, CERS6, SFT2D3, ELMO3, SEPHS2, KCNE3, AIMP1, AMN, DIPK2B, LRP8, ILDR1, ZDHHC9, HYAL1, SERPINA4, FAM222B, PTPRH, SLC2A2, CCDC198,
KLK11, GATA6, SIGLEC11, KIR3DL1, APOM, FARP2, SLC5A11, CLTA, CAPZA3, GALNTL5, UNC13B, MADCAM1, MALAT1, ELOVL7, MUC17, SLC38A10, ALDH3B1, NAALADL2, ZBTB7A, TRIM78P, PRAP1, ITGB4, PPP1R1C, FOXH1, GSTA3,
CSN3, CIMAP1C, CYP2B7P, LOC100422737, USP54, GABRA6, ZNF277, SMIM5, INSL6, SLCO1B3, TMPRSS12, BTNL8, CTSE, FAM3D, PIK3R1, ASMT, ZBTB7C, TSEN54, KNCN, PCDHGA10, RNF148, TMEM252, CBX4, PRDM4, CCL19,
MYOZ1, SLC26A9, UNC45B, PEX16, SPHK1, ANKRD60, PDCD6IP, AFTPH, VMP1, OR7C2, IQUB, MC5R, SURF1, KCNQ4, SEC16A, GALE, AGPAT2, SEMA6A, SIRT5, CASP16P, TPPP, LOC400548, RASEF, FUT3, IL1RAPL2,
CEACAM8, ATXN7L3B, EHF, SUMF2, EPHX3, PAQR5, AQP6, KLF5, TCAIM, ZAR1, ARRDC4, TRH, JUP, TOM1L1, MBD5, KRTAP4-5, GPIHBP1, SUCLG2, RNFT1, HGD, C3orf36, TPD52L3, FAM201A, GPX2, TLCD2,
OR6A2, MS4A8, IGSF1, PYCARD, TAX1BP1, OR1J4, NRARP, LIPF, ITLN1, NHERF4, UCN3, PLS1, LOC100289495, URGCP, LINC00421, CXCR6, TTYH1, MUC3A, LOC285627, EDDM3A, WFIKKN1, WASHC4, TACR3, FA2H, LRRC19,
CIDEC, ATR, TTTY5, PCBP1-AS1, BAAT, OR2K2, SMIM21, SLCO1C1, RAB10, TESC, MTMR10, VILL, C3orf38, LOC100652824, RBBP8NL, MOGAT3, NPHS2, C8G, HTR4, ARMC7, SIGLEC1, GSTA1, SLC7A9, EGR4, ZNF804B,
CLDN2, RNF128, NUP42, DNAH3, RCVRN, ACADS, NEB, PRXL2B, CPXCR1, NDRG2, GPR62, SLCO1B1, KIR2DL4, CNNM3, UBAP2, NPNT, CLEC5A, ZDHHC8BP, CYP3A5, LOC100505658, LOC100505685, ATF7, FAHD1, ADIPOR2, LOC100505985,
OSBPL5, PIK3CD-AS1, CD300LB, YPEL2, CIDEB, AVL9, CFAP74, PWRN2, TEPSIN, STAB1, LOC388942, SRL, SLC25A38, ZNF154, TUBA8, GHSR, STAC2, TMEM37, HHLA1, LINC02860, DNASE1L1, DCST1, CT83, GCM1, GTF2H1,
KCNQ1, ZNF12, IL1RN, CLNK, GARIN5B, GK2, SEC16B, PLEKHA5, ACTR3C, AKR7A3, FHIP1B, ARHGAP32, GOLGB1, OTC, OR1F1, EFNA2, INPP1, PPP3CA, WARS2, LINC00574, MYO1A, SOX8, SLC7A7, SLC22A8, GRB7,
ZPLD1, NPDC1, GLIS3-AS1, ACE, SIGLEC8, STX3, TMEM45B, SPACA1, PEX11A, LIME1, LOC283856

Low expression (237):
KBTBD6, PPOX, TBCB, ACAT1, TGFBR1, NTAN1, BAP1, SUCO, CA3, PPP1R18, ALKBH8, RSU1, SMYD3, CEP128, RPE65, VAMP4, CWC27, SAXO6, CEP250, MVB12A, KIFAP3, CENPT, PACC1, NPRL2, PPP2R5D,
SLC26A2, GNL3, KIF3A, ALG9, STIMATE, RAB8B, IKBIP, RASSF1, PPP2R3B, POFUT1, TFDP2, CHML, IFT56, PHTF2, UBE2L6, LIN37, PXK, PPT1, KCTD6, CCDC15, CCDC167, NOSIP, DEGS1, USP28, HSF2,
SPTA1, PRCP, ALKBH2, NUP93, MED20, NUP155, IFT122, TUBB, XXYLT1, LEMD2, PFDN4, DENND10P1, TMEM237, NDUFS5, PRC1, INPP5F, INPP4A, NKIRAS1, CCDC77, ZFYVE1, CCSER2, SEC22C, LMLN, GPR101, ACOT7,
ARHGAP19, REXO2, AP4E1, KATNA1, POLR2I, CFL2, HEXA, SNORA72, CBX6, NEK4, ARNT, APPL1, VKORC1, TBC1D31, PDRG1, TEX30, GPR180, MANF, RAD54B, PIF1, SMC2, BABAM1, DCTN1, RPP14, DHX57,
PDK3, NXPE3, P3H1, TACC1, LARS1, FAM229B, SKIDA1, BCAT2, AASDHPPT, U2AF1L4, SAP30, RNASEH2A, ZNF891, PTTG1, RCAN1, ELMO2, ZSCAN26, RGL4, PFDN6, FTO, RAD1, DUSP12, RAP2A, EXOC5, TMEM107,
UQCC2, MYO9A, FIRRM, TIMM8B, USP35, CEP55, DLAT, FBXO25, NUBPL, UBE2QL1, SLC7A6, PARP2, PKIG, TFPT, MYBL1, PI4K2A, FKBP14, TAF1A, MAD2L2, DHX38, SELENOK, TMEM50B, ATP1B3, NVL, NEK1,
GRAMD1A, UROD, SPDL1, VAMP1, C4orf46, TMEM268, POLR2K, NDRG3, LOC374443, PTTG3P, ARIH2, NT5DC2, SLC31A2, TBX15, PRNT, FAM20B, ZFP69B, TCP11L1, SCPEP1, KIF20A, RALGAPB, CWF19L2, CDKN2D, TPX2, COMMD2,
CUL5, HACE1, NME7, PDZRN4, CDC25C, ODF2L, ARL13B, MRPS10, RNF115, NIPSNAP3A, MINDY2, NENF, CCDC124, NCKAP5L, DSTYK, ACTR10, MAPKBP1, MYBL2, SMIM13, NEU1, GADD45GIP1, PDCD5, NISCH, WDR6, MRPL55,
KLC1, MED10, EID2B, GPATCH1, AP1M1, GGH, DIRAS1, PSENEN, SKIL, ASXL1, CMTR1, BICD2, SUPT3H, QRICH1, MEAF6, CEP89, WDR83, ZC3HC1, NUCKS1, BBS9, ZW10, PGAP1, NDUFAF3, ARIH2OS, RHOBTB3,
PDHB, BBS7, TIMM29, CGRRF1, ERH, SENP7, CCDC22, TUBA1B, LCOR, AIP, FLYWCH2, CLCN6
